Disease: agenesis of the corpus callosum with peripheral neuropathy
Species: Homo sapiens
Database: GenCC gene-disease validity submissions
Identifier: MONDO:0000902

Genes (1):
- SLC12A6 (solute carrier family 12 member 6): limited (autosomal dominant, Ambry Genetics); strong (autosomal recessive, Labcorp Genetics (formerly Invitae)) PMID:12368912 PMID:16606917; supportive (autosomal recessive, Orphanet) PMID:20301546; strong (autosomal recessive, PanelApp Australia) PMID:31439721; 2 more
